Thecoma
Rattus norvegicus, Rat Genome Database disease ontology annotations

A gonadal stromal neoplasm composed only of THECA CELLS, occurring mostly in the postmenopausal OVARY. It is filled with lipid-containing spindle cells and produces ESTROGENS that can lead to ENDOMETRIAL HYPERPLASIA; UTERINE HEMORRHAGE; or other malignancies in postmenopausal women and sexual precocity in girls. When tumors containing theca cells also contain FIBROBLASTS, they are identified as thecoma-fibroma tumors with less active hormone production.

Identifier: DOID:9008813
Synonyms: Theca Cell Tumor; Theca Cell Tumors; Thecomas
Parent terms: is a sex cord-gonadal stromal tumor; is a Ovarian Neoplasms
Evidence codes: ISO sequence orthology

Genes annotated directly (1):
- Gnai2 (G protein subunit alpha i2): ISO from ClinVar
